Organism: Homo sapiens
Source: Harmonizome dataset InterPro Predicted Protein Domain Annotations
Set type: protein domain
Association: protein-protein domain associations by sequence similarity to domain signatures
Measurement: association by computational motif search

Genes (10):
RYR1, SDF2L1, POMT1, ITPR3, RYR2, SDF2, POMT2, ITPR2, RYR3, ITPR1

Set: MIR motif
Link: https://www.ebi.ac.uk/interpro/entry/IPR016093
